# 4 iron, 4 sulfur cluster binding

Organism: Candida parapsilosis CDC317
Source: Gene Ontology annotations
Aspect: molecular function
Evidence codes: IEA electronic annotation

Binding to a 4 iron, 4 sulfur (4Fe-4S) cluster; this cluster consists of four iron atoms, with the inorganic sulfur atoms found between the irons and acting as bridging ligands.

Genes annotated directly: enables, IEA (9):
ACO1, ACO2, CPAR2_601380, CPAR2_801570, FESUR1, LAB5, LEU1, LYS4, NDH51

Identifier: GO:0051539
Synonyms: 4 Fe 4 S cluster binding; 4 iron, 4 sulphur cluster binding; 4Fe-4S cluster binding; iron-sulfur cluster 4Fe-4S binding; iron-sulphur cluster 4Fe-4S binding; tetrairon tetrasulfide cluster binding
Parent terms: is a iron-sulfur cluster binding
